Organism: Caenorhabditis elegans
Source: GTRD 18.06
Method: at least one ChIP-seq meta-cluster of the factor in the promoter, -1000 to +100 bp from the transcription start site

Bound genes (2725):
rpn-3, R04E5.9, nfi-1, 21ur-15008, T27D1.4, phf-14, C18H7.16, mtm-3, F28F8.t3, F17E5.2, hsp-3, pde-12, mrps-21, rab-14, WBGene00016041, 21ur-11529, M02F4.t2, Y71G12B.37, C23H4.11, M01H9.3, shc-1, F44B9.11, T01B4.t1, ufd-3, F47E1.13,
F43A11.8, wwp-1, ZK816.3, Y37B11A.3, Y39A1A.21, F30A10.9, utp-20, VC5.2, epg-7, mys-1, toc-1, aipl-1, phka-1, madd-3, F10E9.11, rsd-3, dlc-1, C14A11.5, 21ur-11359, sop-2, emb-27, 21ur-13616, snr-4, Y59A8B.37, F37F2.4,
F58H1.3, Y65B4BR.10, tin-9.2, spgt-1, linc-2, F38E11.10, npr-23, T03E6.13, F02E9.1, spe-39, F44E5.5, dnj-10, C51F7.3, F40F4.7, fubl-3, nhr-142, F02D10.14, rabx-5, rab-39, wbp-4, F56F3.11, F13D11.13, mcm-10, spr-2, F58G1.11,
C42D8.14, E01G4.3, 21ur-62, ced-5, R107.5, mel-26, ZK593.13, ubc-18, ept-1, ZK899.10, vig-1, C09E7.7, 21ur-2674, C50E3.5, F55A11.11, T22A3.t1, zfp-3, rde-8, C17G10.14, srpr-1.1, WBGene00021803, F35H12.1, ZC506.1, F36A2.9, W09B6.4,
lido-13, 21ur-14312, rga-8, cyb-1, nsph-1.2, F09G2.2, Y57G11C.1135, rpb-11, rps-19, Y75B8A.31, hgap-2, Y37E11C.3, dbt-1, mlc-1, lin-23, klc-1, Y71H9A.9, 21ur-13046, F29A7.4, mfsd-13.1, dus-2, asb-2, F10E9.5, T20D4.13, Y55F3AR.2,
coh-1, Y97E10C.1, T10E9.2, Y95B8A.6, T28B4.t1, mir-65, nstp-10, phip-1, kat-1, ama-1, unc-23, F16A11.5, set-21, nurf-1, ubl-5, sup-7, dnj-28, F40B5.2, vps-28, vha-13, lec-1, gcn-2, F09F7.6, cye-1, ZK816.8,
B0350.73, rtcb-1, npp-14, Y41D4A.6, cebp-1, C25F6.12, ecps-1, K08B5.t1, T14F9.t1, usp-48, pde-6, Y57G11C.1146, mir-53, hst-2, Y116A8C.50, C05B10.19, F55H12.7, tag-123, T20B12.12, rpl-28, vhp-1, rbm-5, nduf-11, T06H11.18, DY3.11,
uri-1, cest-5.1, cdk-11.2, his-60, 21ur-8662, elof-1, fubl-2, Y43F8C.3, 21ur-5867, col-8, riok-1, linc-153, tag-65, F22E5.6, abtm-1, rab-1, F17C11.15, uaf-2, T09F3.4, 21ur-10079, uba-2, C14F11.26, rpl-26, F29C4.12, 21ur-11780,
eat-6, rps-8, prp-19, dagl-2, ngat-1, 21ur-944, F54E7.10, dnsn-1, T13C5.6, ech-5, 21ur-2361, F09C8.2, ptl-1, emc-6, C17C3.22, T20F10.2, ivns-1, enu-3.1, F52H2.5, ZK632.9, zip-11, cids-2, gpr-2, wee-1.3, epg-8,
21ur-15409, eel-1, Y119C1A.1, intk-1, pcf-11, nse-4, cogc-4, Y67D2.2, cox-5B, T21B4.19, W04C9.6, eas-1, ZK858.6, W01D2.3, set-6, flwr-1, rps-6, 21ur-12279, C47E8.4, rbm-3.2, mir-90, rps-25, C25A1.1, lbp-9, utx-1,
npp-13, cts-1, M01E5.8, F20D1.13, F09G2.14, ZK154.4, unc-40, cbp-1, fcd-2, ain-1, ccz-1, ndx-6, mlcd-1, ltd-1, phaf-1, T07A9.12, gpa-7, linc-78, F22D6.14, M28.13, F01D4.5, F53C11.5, 21ur-4225, aman-2, C52G5.t1,
C33A12.4, F26F12.11, F13H8.2, drap-1, C28G1.9, E01H11.t1, F55F3.9, nhr-87, cpf-1, rtfo-1, R151.1, pqn-21, pig-1, H14A12.8, lfi-1, his-4, F39H11.1, K08E7.12, lntl-1, K08E7.t1, F38B7.16, vab-10, F25H9.7, mir-4932, K05C4.2,
cul-4, knl-3, nsun-5, ZC239.6, din-1, Y54G2A.69, Y4C6B.3, B0285.3, 21ur-1261, F10D7.5, his-3, F44B9.8, ets-6, B0491.6, 21ur-7330, eef-2, ZC412.t1, smrd-1, H37A05.6, cbpl-1, mir-5595, Y37E3.29, his-5, T19A6.1, sls-2.18,
T27A3.9, sec-15, 21ur-10433, twk-5, F58F12.1, dnj-11, sup-9, unc-85, sls-2.3, madf-11, ran-3, sec-3, T24B8.12, rpn-2, trpp-9, Y59E1B.5, atp-2, ZK418.10, dpy-27, rab-7, eif-3.E, seip-1, E02H1.1, pqn-59, C16B8.t3,
F31B12.t1, lin-15B, spds-1, R106.8, wshc-2, C05D2.13, Y49A10A.2, sluh-7, dcn-1, K02A4.4, 21ur-8481, F52H2.14, nsf-1, arid-1, ubc-7, ubr-5, set-2, pdi-2, T22F3.t2, C43G2.t1, C02F12.t1, rbm-25, C26D10.4, sym-4, F42F12.t1,
K11H12.t1, vps-37, par-5, sta-1, flp-23, sorf-1, F55A11.1, T04C12.29, F30H5.4, T28B11.18, gss-1, eif-3.G, R11.t1, F59C6.18, vha-12, W04B5.3, gsp-2, tent-5, ant-1.1, C14F11.14, F47B7.12, ZK829.7, rpl-12, Y24D9A.9, fust-1,
Y34B4A.7, rrf-2, F49D11.t1, uba-5, lin-28, 21ur-1019, C14F11.30, pqbp-1.2, C16H3.t1, F44E2.7, atg-18, Y38F2AR.14, sar-1, F22B3.16, vps-60, pals-22, srp-7, 21ur-863, Y53C10A.6, spat-3, prpf-4, cox-4, Y39A1A.22, col-63, ari-1.4,
iff-2, lmd-2, ced-9, W03G11.t1, Y55F3BR.9, R07E4.5, F38E9.8, acs-4, srr-10, 21ur-8832, B0280.21, pigb-1, C18B12.9, gpap-1, klp-13, C04E7.7, nhr-34, K02F2.5, F28H6.4, nucb-1, T08B2.13, Y55F3BR.17, pole-4, C41C4.9, B0511.17,
linc-118, rde-3, cyp-13A2, vha-15, metl-1, ddo-2, nhl-3, mrpr-1, pdhk-2, C28A5.7, tag-131, T06H11.t2, C24D10.6, T28B11.17, nuo-1, F20D12.12, jkk-1, D1069.3, Y38E10A.24, K08F11.7, fbxa-90, C34C12.2, mrpl-12, C03H5.3, rpn-9,
srpa-68, aakb-1, Y41E3.7, T19B4.8, ndus-8, F17C11.4, F41D9.t2, C26C6.12, F25F6.4, R07E5.7, mdt-18, dpy-30, rpl-18A, W02B3.3, lsm-1, F41D9.t1, rte-1, chst-1, T03G6.t1, rps-13, cmk-1, mrps-18B, F08B6.6, R07E5.16, fkh-7,
rnf-121, 21ur-5629, cct-6, 21ur-14027, W09G10.t3, F47B7.2, ndua-8, hat-1, F44E2.9, mpdu-1, ajm-1, sys-1, T06G6.15, F56A8.3, F44E5.14, zwl-1, lir-3, T19C4.t1, F54H12.9, ndk-1, R13A5.7, try-5, rps-26, unc-59, F44A2.t1,
rbg-2, F54C4.4, wdr-12, F56C3.t1, rps-21, ZK418.2, C14F11.t1, mrg-1, T10B10.11, wrb-1, F25D7.11, cnk-1, C43G2.30, C41G11.20, Y18D10A.3, rrf-3, F22F1.3, dpsm-1, gcy-33, K01D12.18, knl-2, cdc-6, C05H8.4, nhr-48, sls-2.17,
egg-5, 21ur-9319, C09H10.13, btf-1, 21ur-10524, ntl-2.1, rgs-1, lcmt-1, C37C3.2, rrsr-1, hip-1, linc-92, rbd-1, orc-5, ran-4, F11C1.1, 21ur-15210, K02F3.2, F52D10.12, F56F3.t1, gbas-1, T08B2.t1, aqp-2, ZK970.11, ent-6,
ZK524.4, F22F7.7, W09C5.12, hsp-110, Y15E3A.8, wrm-1, tyr-3, kbp-4, F59C12.11, F35G2.3, R11.t2, 21ur-7860, 21ur-15024, T28F4.1, Y51A2D.28, hrpk-1, lido-7, gldi-8, ufd-2, linc-81, F26E4.14, F35D11.4, 21ur-12859, dnj-19, rfc-4,
uggt-1, num-1, cgh-1, hxk-3, R01H2.8, calu-1, F07A11.10, rpl-9, Y71G12A.4, ZC21.10, snpc-4, R151.12, 21ur-15640, B0523.6, malt-1, W01G7.4, abcf-3, cyn-4, F44E7.5, apb-1, 21ur-6749, F22E12.9, sup-6, T10B5.4, scc-2,
tsr-2, ubc-12, npp-12, Y48A6C.4, set-26, cogc-3, pkc-3, grk-1, Y17G7B.18, F26F12.3, rpl-5, Y61A9LA.10, rsp-5, K08B12.6, K08E7.11, T04C12.27, cab-1, ints-2, D2096.14, E04F6.6, dnj-7, F59A6.11, smr-1, ddx-15, ntl-11,
nrde-2, R53.9, C14B9.13, T28B8.1, sec-61.B, T21B4.t1, elb-1, Y75B12B.16, bra-1, eef-1A.1, M60.6, Y59C2A.3, R01H5.2, fat-3, dnj-14, F10C1.18, pcrg-1, pash-1, ZK899.t1, F29A7.6, fau-1, nmad-1, clu-1, panl-3, K09C8.t1,
rpr-1, kin-29, ehs-1, C51F7.4, Y41C4A.17, mrps-17, hil-2, T06G6.13, 21ur-5528, gob-1, C24G6.12, Y49E10.16, K06H7.2, F54E7.11, Y55F3BR.t1, acin-1, F59C6.15, F02E9.3, F47B8.3, rbm-3.1, crh-2, F59C6.19, ndrr-2, ceh-20, C16B8.t2,
vdac-1, ubq-2, F56C9.10, icd-1, riok-2, rps-3A, eea-1, C16D9.10, F31F7.6, myrf-2, gpb-1, lin-36, C02B4.t1, acl-2, T28B11.1, acy-3, lis-1, C18B2.4, B0212.t1, nuaf-1, pho-11, csb-1, cct-7, cytb-5.1, C01B10.9,
rheb-1, arv-1, F36H1.13, rnh-2, bmy-1, anr-20, F33A8.4, vha-1, Y75B8A.23, ubc-3, ucr-2.1, C02B10.3, cav-2, F02H6.72, his-67, agl-1, C25A11.2, attf-3, ppcd-1, ints-9, H36N01.1, calu-2, F42H10.2, ekl-1, Y57G11C.22,
F33C8.9, hrpr-1, snrp-3, lmtr-3, nhr-57, sqd-1, cup-14, uev-1, Y38E10A.22, snr-3, gtbp-1, 21ur-8976, linc-27, kvs-3, H04D03.5, unc-69, C10C6.8, F47B7.10, C02F5.15, K04B12.8, hpo-29, gpa-1, eaf-1, E02D9.1, 21ur-12756,
rae-1, C02B4.3, suco-1, B0546.4, mog-4, 21ur-4977, sld-2, T03F7.15, C56G7.t1, cyn-3, C37A2.8, bag-1, M7.15, F54C9.16, K08F4.14, mlk-1, K11H3.9, K11D2.4, rpl-36, rpl-37A, romo-1, R05F9.14, T06C12.16, 21ur-15419, mab-20,
F09E5.3, ZK546.18, F31D4.2, F22D6.9, R186.8, idhg-1, F25F6.3, K07C10.5, stl-1, 21ur-10291, unc-11, Y71H2AM.3, C52E4.14, 21ur-356, sec-61.G, F56A8.10, 21ur-9015, nra-2, csc-1, gmeb-1, szy-20, 21ur-4553, rbpl-1, rnr-1, C26E6.16,
Y73B6BL.282, C08G9.6, C56A3.4, aldo-1, fib-1, C36E6.2, chmp-7, R12C12.8, hsp-6, otub-2, rpn-11, trm-2A, F49D11.13, F17C11.12, F53H4.6, H06A10.t1, cdl-1, rcor-1, yju-2, Y105C5A.1272, cor-1, thum-1, C01G10.7, W05B2.8, nkb-3,
Y43B11AR.7, F57A10.2, K02A4.9, hlh-30, sri-5, C16C10.4, C15C6.3, W06H8.5, sly-1, mrpl-28, ZK643.9, sup-17, C54G4.16, C14C10.8, nola-3, R06C1.4, pqn-42, Y39G8B.2, mut-15, mev-1, F32D8.13, aps-2, F16A11.13, linc-44, ZK795.2,
W06B11.9, sws-1, let-630, T14F9.13, cmtr-2, B0365.10, T04C10.8, daf-19, nxt-1, ndub-8, 21ur-12242, F52C9.t1, pcmd-1, citk-2, F08B6.1, algn-14, mir-8201, ifbp-1, Y4C6B.t1, ZK563.8, C34B4.2, T22C1.11, Y38A10A.7, W09G10.t1, madf-9,
F46H5.2, F18C5.13, ran-5, F26E4.16, Y48A6B.3, pqn-70, K02D10.8, fem-2, T26A8.6, lin-54, mtcu-2, snf-10, 21ur-2296, epn-1, F25F6.t1, praf-3, pap-1, glo-4, eat-16, C07E3.15, T26C11.t1, 21ur-2298, rpn-5, kle-2, 21ur-3838,
dcaf-1, ubxn-2, C27F2.9, pola-1, sftb-6, phb-2, rsa-2, unc-115, F10C1.t2, K04F10.7, F10C1.t1, glr-6, nep-26, nhr-228, spig-12, ZK287.12, Y7A9D.65, npp-6, F15G9.8, pfs-2, B0205.9, miga-1, 21ur-7809, Y48G10A.2, K07C10.2,
F22F1.6, T23F11.10, anr-43, C01G6.13, H35B03.2, 21ur-13751, adm-2, mlc-5, sgt-1, fah-1, M163.13, rpt-1, apy-1, swsn-3, imb-3, lsy-2, lrpr-1, 21ur-13550, F10E9.4, mdl-1, col-185, unc-26, F55C10.8, dap-1, F01G4.6,
tag-353, F32A6.t1, T03G6.5, sls-2.19, T23F6.3, F47G4.9, K07C10.t1, gakh-1, D2021.6, ahsa-1, ZK643.2, sec-24.1, C24H11.t1, C31H2.10, Y67H2A.2, mrpl-37, sls-2.1, mre-11, Y41E3.459, trpp-10, tos-1, sars-2, K08D12.3, vps-51, lpd-2,
hsp-16.2, mig-38, mdt-19, trap-1, pold-1, T06D8.11, T27E9.2, 21ur-1645, K07A1.20, hrpu-1, 21ur-1867, 21ur-1908, swsn-6, F59C12.10, T03E6.t1, rpl-35, cox-5A, C47G2.6, C34B7.1, F17C8.10, ZK1127.5, col-38, tbcd-1, smu-2, T24B8.22,
R07E4.3, Y87G2A.25, F26F4.14, marb-1, C17H12.35, arrd-4, R05D7.2, pbs-1, F07A11.15, K09A11.t1, C01B10.48, zipt-9, mir-55, cct-8, F20D1.15, rpl-31, F09B9.t1, mvb-12, cla-1, mdt-22, ubql-1, Y57E12AL.6, F17H10.1, lem-2, ZK678.t1,
C45B11.9, F35H8.10, Y38E10A.t1, ekl-4, spn-4, F25E5.8, Y17G9B.5, F29B9.11, T22F3.2, C09B7.2, tag-325, F20D12.10, C24D10.4, T07F10.3, hda-1, DL2.2, R53.4, 21ur-11187, eor-2, smn-1, arf-1, 21ur-13946, F25F6.t2, popl-1, M04F3.4,
21ur-14295, Y39A1A.2, C14F5.11, fkb-1, ric-19, prp-40, txt-14, sls-2.8, C14B9.t2, C08F8.9, Y51H4A.939, egli-1, tmed-10, hrpf-2, R12C12.13, 21ur-8889, F37F2.2, 21ur-12807, C16H3.3, F55F3.8, F32A11.1, spo-11, plc-4, bath-42, hphd-1,
F52C9.10, T24H7.6, K07C10.6, T07E3.4, dpm-3, nhr-255, H09I01.4, ZK20.8, mir-392, C07A9.14, ppm-2, W05B5.1, hrpa-1, ZK637.6, linc-33, snt-4, 21ur-12945, marc-6, rpt-3, spcs-2, teg-1, W01D2.7, F19C6.11, 21ur-13808, puf-9,
lem-4, 21ur-3718, melo-1, W04C9.2, Y67A10A.14, dhhc-14, C08F8.13, R07E4.7, H09I01.2, wapl-1, taf-12, sop-3, VF15C11L.2, vps-72, C26B2.7, T28B4.14, F22E12.10, K07C5.3, C08D8.3, ZK484.6, W03C9.11, K02A4.t1, prel-3, dhhc-10, F55A11.13,
alg-1, sor-3, bop-1, sax-1, 21ur-14318, fbxb-85, epg-5, linc-84, pak-2, Y11D7A.10, K11H3.t2, swsn-4, zip-4, erh-1, mex-1, snrp-40.1, haf-3, R03G5.6, W09C5.9, R06C1.8, sls-2.2, F42C5.16, git-1, vps-32.1, C49A9.10,
F31F7.5, 21ur-13227, eco-1, idh-2, Y50D4A.4, gpc-2, ruvb-2, C03A3.t1, hira-1, mrps-28, DY3.12, C24H11.2, dnc-2, twf-2, T06E8.4, fan-1, smy-3, arrd-21, ints-4, F32A6.12, 21ur-14646, fbxa-141, ftt-2, F10C1.16, F57A8.1,
ZK265.11, F39G3.3, F33G12.t1, srh-16, rab-18, tbc-1, T28F2.2, tag-342, cpsf-1, lec-4, rpl-36A, inf-1, Y82E9BR.30, F08G12.3, rps-4, 21ur-14776, rpb-3, lnp-1, C26F1.14, 21ur-9650, 21ur-14492, spas-1, rsl-24D1, mig-22, WBGene00017915,
csn-1, air-2, mir-64, set-4, 21ur-14516, F44E7.13, lin-49, asna-2, D1046.t1, Y57G11C.5, sdha-1, sls-2.13, R05G6.5, Y48G8AL.19, rpsa-1, ciao-1, par-2, ril-1, T18D3.t1, mig-5, ppm-1.H, ZK816.9, K02B9.6, C56G7.4, K11H3.11,
nduc-2, F57B10.17, mir-8209, phm-2, use-1, srh-269, R04A9.t1, eelo-2, 21ur-4138, F09B9.7, C35D10.19, Y7A9D.66, dhhc-7, klp-19, F38B7.3, cfim-1, Y25C1A.8, C09H10.5, rpl-13, C15F1.15, 21ur-4914, prp-8, cyn-1, lin-39, linc-91,
F21C10.3, smc-5, Y39G10AR.11, pabp-2, 21ur-1359, alh-9, dhhc-9, C24G6.10, ttc-4, T24A11.7, T22C1.17, Y32B12B.2, C42D8.t1, R04F11.2, tts-1, gfi-3, 21ur-15028, 21ur-4913, phf-34, daf-15, C17C3.23, pch-2, AH9.7, spe-48, tiar-2,
Y47D3A.1, C01C4.5, rab-5, aka-1, apa-2, ZK1067.t1, nhr-68, spcs-3, pcn-1, E03E2.t1, K04D7.17, mtm-5, spk-1, T10E9.8, tres-1, Y7A9D.63, C14F11.29, F13C5.1, T03F7.14, R151.11, rpl-15, F59C12.t3, B0464.6, ZK994.t2, K06A4.t1,
wshc-4, htz-1, F45E4.15, F56H9.2, coel-1, C24H11.13, hcp-6, rgs-6, linc-73, K07D4.2, unc-37, strl-1, C46C2.12, C06B3.6, fbxb-88, rps-24, F54D10.5, H41C03.3, T10B5.13, scpl-3, ZK783.t1, M02F4.12, dsh-2, linc-108, unc-45,
sdhd-1, C37C3.16, F28C6.11, F15G9.5, vps-2, npp-8, B0432.10, C54E4.10, 21ur-14678, lig-4, unc-108, 21ur-1357, syf-2, srz-97, coa-3, F55G7.6, 21ur-5229, fdx-2, ZC190.14, rpl-23A.2, pole-1, glit-1, symk-1, sto-4, Y38F2AR.16,
npp-7, ppgn-1, cel-1, tcer-1, gei-6, C06B3.7, psf-2, M163.15, rps-15A, swsn-1, atx-2, 21ur-6602, R12E2.13, tin-9.1, ceh-39, Y55F3BR.16, C26F1.3, ccar-1, W04C9.4, cyn-10, 21ur-2888, rict-1, 21ur-7899, sucl-1, ife-2,
C28G1.t1, nhr-50, 21ur-2239, F42A10.5, K02C4.2, cct-2, mob-3, nhr-56, aip-1, ima-2, C07H6.2, scpr-1, Y59A8B.24, exos-9, sls-2.4, psf-1, F25D7.9, ccch-1, Y74C9A.6, C56A3.5, F26G1.1, ergi-3, F40F11.6, gsa-1, Y41D4A.4,
arrd-19, his-6, F29C4.t1, F20G2.6, mir-2, Y24D9A.7, madf-10, R151.14, Y55F3BR.19, cox-6A, W04D2.7, Y94H6A.3, C18A11.13, C52B9.16, C55A6.10, F48A11.4, col-72, F56F3.10, xbx-3, tmbi-4, T14G11.1, Y51H7C.7, B0361.11, mcm-3AP, Y47H9C.8,
plp-1, C50B6.3, mbk-1, C45G9.11, spd-5, wht-3, tub-2, 21ur-12119, chk-1, hil-3, F47F6.15, F54C9.17, F08G2.5, sdc-2, 21ur-5470, rpl-29, C15C7.12, pghm-1, W02H5.11, daf-10, F13A7.14, nduv-3, gst-27, mvk-1, top-2,
tofu-1, ZK970.10, C17H12.31, exos-8, R10E11.10, F55F10.1, agt-2, Y71H2AM.6, mrps-24, K02B9.9, aco-2, R05G6.4, him-17, pkhm-2, nmat-2, 21ur-7304, W09G10.t2, 21ur-6681, exos-4.1, Y59E1B.t2, F10E9.1, eif-3.D, eef-1B.1, simr-1, dnj-9,
Y49F6B.2, F53H4.4, ddp-1, Y54G11A.2, har-1, W05H9.4, T22C1.12, B0457.2, 21ur-8200, K02C4.7, fce-2, rps-14, R09A8.6, C10F3.15, lelo-4, T25E4.1, F42F12.14, acs-2, let-607, nhr-40, ppm-1.A, T10B5.3, T24H10.1, E01G4.7, ucr-2.2,
usp28, Y82E9BR.27, ZK643.5, F19C6.2, C39F7.7, mrpl-1, hsp-1, ego-2, spig-18, F38E1.6, F25H2.15, Y46E12BL.2, F44A2.10, C35B8.6, ugtp-1, 21ur-14806, Y81G3A.1, C31E10.6, F54D8.7, K10D2.5, C29E4.12, bath-36, zipt-11, R13A5.16, ZK678.11,
usp-3, R06F6.12, emb-1, ldp-1, F44E7.17, 21ur-97, nduf-2.2, cash-1, R04E5.8, 21ur-6138, Y39A1A.28, F25G6.9, M88.10, attf-2, F54E4.14, skih-2, F36H12.66, alg-5, his-32, C27H5.9, T01H3.3, ZK418.5, F41D9.15, tns-1, thoc-7,
W02H5.17, ZK484.9, F09E5.18, itsn-1, M57.t1, C07A9.9, zip-2, VF23B12L.1, F49D11.t2, gmpr-1, T04C12.18, F09E5.22, 21ur-3995, F16B12.6, F15G9.t1, emb-4, ZK994.7, Y53F4B.48, W09D6.10, aps-1, F53G12.12, msp-52, mix-1, rfl-1, C34C12.8,
nspf-1, pck-1, txdc-9, fbxl-2, Y53F4B.47, 21ur-9930, ttc-7, K04F10.3, F27C1.17, Y49E10.34, C25A1.16, hex-3, T27A1.1, rbc-2, E01B7.2, hpo-8, C34G6.13, F21D5.7, Y67D8C.16, oga-1, M106.6, npp-19, rpl-6, F56G4.6, Y50D4C.5,
sls-2.15, col-2, taf-4, C16C2.7, hinf-1, aly-2, plrg-1, rgr-1, act-2, F12F6.14, nhr-32, F13C5.2, scc-1, C31H2.6, act-4, elmd-1, T27A3.12, pro-3, F47E1.t1, vha-9, F42C5.14, pms-2, mrpl-47, rpl-35A, F33A8.11,
rps-12, egl-30, T22C1.1, rsp-6, C18B12.4, B0350.80, 21ur-3824, C14A11.9, zip-1, Y39E4B.6, eif-1, W03F8.4, vbh-1, F36D3.1, F02C12.3, F54C9.14, bath-40, act-1, lin-38, K07B1.7, cul-3, F02H6.t1, fipp-1, F55G7.1, M117.12,
21ur-6489, smu-1, C05H8.3, 21ur-12468, epg-9, algn-5, tftc-1, B0361.13, micu-1, Y41E3.8, T19B4.9, Y5F2A.3, W01D2.9, rde-2, pas-4, 21ur-592, F58D5.t1, F01D5.14, Y41C4A.11, citk-1, nhr-1, nipi-3, npp-22, C33G3.12, unc-18,
wdr-5.3, Y71F9AM.7, lmp-1, F40F11.3, ZK1290.5, 21ur-11194, nfx-1, metl-2, nbet-1, 21ur-10581, exos-2, sec-12, pqn-51, T23H2.3, C26D10.3, R04B3.t2, mdt-1.2, F15G9.t2, C25F6.15, paqr-1, C39F7.5, T19C4.16, tag-281, F26F2.7, F32D8.5,
Y71G12B.44, C33G3.t2, lin-46, nap-1, arp-11, F48G7.4, atgp-2, Y71G12B.35, larp-1, M163.12, C27D6.14, mrps-35, fipr-17, C04C11.8, T19C3.11, dnbp-1, slrp-1, rpt-6, F39B2.14, Y46G5A.18, sbt-1, ubr-4, acs-19, lgg-1, cdk-4,
Y71A12B.30, F11H8.t1, tba-2, mrpl-23, F10E9.7, krr-1, meic-1, K04B12.2, emr-1, 21ur-5279, cup-2, 21ur-6396, vha-16, sacm-1L, wdr-23, mpz-5, immt-1, F36D4.5, paa-1, spig-16, ruvb-1, ssb-1, mir-56, C53B4.3, W06D4.3,
F54D5.18, rpl-22, ins-39, C45B11.8, pab-2, adm-4, 21ur-7749, his-31, F31B12.6, dhs-1, Y34B4A.15, cept-2, Y39B6A.37, eif-3.I, 21ur-5389, T06D8.13, T14G8.3, fkb-6, C34F6.18, myrf-1, klp-18, Y73B6BL.284, ahcy-1, C27C12.1, Y47D3A.14,
21ur-4621, ekl-5, gmps-1, C30C11.14, brc-1, W03H9.2, 21ur-13979, F48F7.6, K04G7.1, dot-1.1, kars-1, tim-1, W03C9.5, rab-3, C37H5.15, tmem-107, tiar-1, rsr-1, 21ur-12120, M01E5.t1, F55F8.3, jtr-1, snf-11, pas-3, C14F11.15,
copg-1, K01G5.10, nrde-4, trap-3, pcaf-1, C53A5.18, cmtr-1, Y7A9D.t2, F31B12.3, lst-5, cec-5, W04D2.14, W09D6.t2, F01D5.12, clp-4, ubq-1, 21ur-14724, npp-3, ndab-2, F16A11.7, cpf-2, R12E2.18, cap-1, C50F4.4, F35G12.7,
F22D3.4, rpb-12, Y71F9AL.21, F25D1.11, C16D9.12, pbrm-1, D1086.3, vps-33.2, 21ur-13444, ehbp-1, T24B8.7, nol-56, R01H5.t1, cnnm-2, rbbp-5, F12F6.17, W01C9.6, rpl-11.2, K08D10.13, reps-1, sco-1, attf-5, C55A6.1, jmjc-1, C03A3.8,
F07H5.5, T26A5.10, M02F4.t1, ssup-72, F53G12.16, 21ur-3160, R01B10.7, rpl-3, B0350.84, T27A8.8, lin-40, K06A4.13, cap-2, mppb-1, K11C4.6, ptrn-1, clic-1, Y43F8C.t6, F43G6.8, mekk-3, F27D4.7, smap-1, F53C3.6, nol-58, ric-3,
ddx-17, ubc-6, enee-1, F57F5.7, C48C5.t2, mir-54, cdc-48.1, F54B11.5, 21ur-6692, lpd-7, atfs-1, T25E4.t1, sas-4, syf-3, ndc-80, imb-1, eif-2Bbeta, F10C1.17, F25B4.4, cebp-2, D1046.11, mans-3, C36E8.11, taf-3, ska-1,
miz-1, mir-5549, F02E9.5, snpc-3.4, baf-1, cdk-9, F22D6.8, K08F9.4, Y55F3BR.6, 21ur-847, VF15C11L.1, F09A5.11, mir-4929, vpr-1, vps-24, bet-2, copz-1, R186.3, spd-1, F54E4.17, C16H3.6, xbp-1, F09E5.9, F36H12.14, bir-1,
piit-1, F52D10.7, Y119D3B.12, sac-2, mif-4, rsp-1, K09C8.11, C05D2.17, his-61, smo-1, F02D10.t2, 21ur-2599, uncp-18, K12G11.12, C17H12.2, F08H9.11, mdt-6, T26C11.10, C33A11.2, mtss-1, R166.2, zipt-1, supr-1, jmjd-1.2, bir-2,
F27C1.2, pus-1, allo-1, C23G10.7, B0393.10, F22B3.19, ZK1067.10, smc-3, lin-66, sfxn-1.2, C09H10.11, cert-1, tag-124, fbp-1, ZK593.14, ZK1290.22, 21ur-1139, Y57G11C.3, rsp-2, W03B1.9, C04E7.t1, T02E1.2, F19F10.11, rpl-14, mcm-4,
Y82E9BR.3, rpl-7, dvc-1, F40F11.5, F54A3.10, F58G1.12, F55A11.10, T14B4.17, cwc-15, smg-8, ipla-6, ucr-1, rbg-3, pde-4, F38A5.2, ZK637.14, sir-2.1, B0524.6, mrpl-45, hpr-17, rbc-1, 21ur-10890, his-72, 21ur-9318, rsp-7,
C41G11.18, mma-1, aat-3, D1046.6, Y37E3.20, C16D9.t2, K09G1.1, C25F6.10, R53.11, ccdc-47, lpd-9, T14B4.3, ags-3, cpt-2, W03C9.9, abcf-2, F26F12.15, crt-1, T06D8.9, F22G12.t1, perm-3, tbck-1, bcl-7, mec-6, Y38A10A.8,
21ur-14023, try-3, pqn-80, cyn-12, K08B5.5, rpl-7A, micu-3, F47B10.11, pas-1, K07E3.4, srdf-3, spc-1, C04D8.4, unc-33, F32D8.14, atf-6, W02H5.2, ZK795.3, B0348.10, ekl-6, Y53C12B.1, C53B7.8, C53C7.t2, sls-2.9, rps-23,
mrps-16, his-37, F12F6.11, czw-1, F59C12.9, sls-2.7, tomm-20, smy-2, nhr-47, rack-1, timm-23, F22F1.t7, 21ur-12499, T15B7.15, 21ur-14129, D2005.4, C27C12.4, hrpu-2, K11H12.8, C24H12.4, sup-35, athp-1, C23H4.10, C14F11.31, Y34D9A.3,
21ur-6973, M163.19, let-70, Y87G2A.18, C41C4.11, lin-13, unc-16, rbm-39, C17H12.32, R02F11.2, rpl-41.2, K07D4.1, rps-15, fbxc-23, F35H8.t1, serp-1.1, Y55F3BR.15, hrpf-1, gex-3, F56B3.11, D2024.4, set-16, gsox-1, H40L08.1, R144.16,
C03B1.16, vha-8, unc-80, 21ur-6358, natc-1, F47F6.13, evl-14, F22B7.t5, pigm-1, rme-4, rpl-34, T04C10.7, T28B11.14, mpz-3, Y26E6A.2, ZK829.13, atad-3, tag-294, sip-1, ttll-4, chd-7, cpz-1, unc-50, lfor-2, T24A11.8,
C15H9.9, mrps-7, C52B9.4, K05F1.6, T01B4.7, R04D3.t3, larp-5, C05D2.16, gly-9, T04C12.24, F18H3.1, btbd-10, H06A10.3, scyl-1, F54D5.9, nol-10, gldi-4, M110.3, Y53G8AM.8, fbxc-44, eif-3.B, eif-3.C, 21ur-8870, atg-16.1, T06D8.17,
F55F3.t2, K02F2.11, C14F5.10, ifg-1, mrpl-18, ears-2, T19C4.12, egl-21, K10B3.5, rbf-1, nos-3, gtsf-1, clec-53, pbs-4, K11H12.12, dyn-1, clpp-1, 21ur-10547, F01G4.4, bli-6, C40H5.13, nhr-119, K08F4.3, dph-3, timm-17B.1,
rnp-2, C06A5.3, sel-10, cpr-9, F02D10.12, 21ur-5535, sftb-1, C34F6.7, rps-9, F45E4.6, C33A12.3, C37H5.5, mrpl-17, W08G11.6, math-33, T26G10.1, adr-1, Y18D10A.4, wip-1, Y7A9D.t3, ceh-38, pfd-6, edc-4, C04A11.t1, C16A3.11,
F48B9.8, W04B5.5, tom-1, 21ur-10734, C45G9.2, C37H5.16, mes-2, rpa-2, F18C5.t1, mrpl-15, K04F10.1, C16D9.11, tasp-1, Y49F6B.8, K12H4.5, R06C1.10, T08B6.64, mgrn-1, C26F1.13, tag-280, tag-72, F14B8.t1, F58A3.6, his-24, taf-10,
T03G6.6, C34D10.1, T23G11.11, pafo-1, Y71A12B.31, F32B4.t1, cdk-7, F55G7.t2, Y57E12AL.1, cnb-1, dhhc-4, T26E3.4, cox-6B, tbc-14, M02B7.2, sax-7, 21ur-138, W09C5.1, mask-1, Y105C5A.1268, lias-1, W09D6.t1, snu-66, nasp-2, 21ur-3962,
spin-4, hxk-2, clec-126, cku-80, ska-3, sls-2.14, F57F5.t1, Y38A10A.10, rpl-18, 21ur-10649, wve-1, pifk-1A, daf-16, DL2.1, rft-2, sma-2, C53C7.t1, F49D11.12, clec-104, rps-5, wts-1, C29F7.t2, mbf-1, Y39B6A.43, tpp-2,
eif-2Bdelta, F22E5.13, sas-5, C18E9.5, tre-1, Y111B2A.25, T05A12.7, rpl-39, C36B1.16, mak-2, F29A7.3, akap-17A, gid-1, F32B5.9, ZK265.10, C47G2.4, rpl-38, C03A3.2, sti-1, rbr-2, pmlr-1, ostf-4, 21ur-11836, Y106G6E.7, fbxb-58,
F11A10.9, ifet-1, sel-9, F11H8.6, B0393.12, Y62F5A.12, polh-1, mog-3, mir-8186.2, cpn-3, his-62, hsp-90, manf-1, ptp-2, F39B2.3, nspc-17, hmgr-1, M01H9.6, met-1, tif-1A, B0464.9, cls-2, Y15E3A.13, R03G8.4, mrt-2,
H14E04.2, F40F9.15, gna-1, Y59E9AL.36, R160.11, ncs-2, C38C6.9, 21ur-9313, Y54G2A.68, jhdm-1, dnj-22, Y77E11A.7, F44E7.9, T22A3.11, F41D9.t3, ZK899.9, W03C9.t1, col-71, pbs-7, F48E8.8, Y71A12B.22, W06B11.7, rpl-32, tag-322, C16A11.2,
nhl-2, cccp-1, dhhc-1, dld-1, 21ur-12485, F54C9.12, R04F11.5, prx-19, lin-53, 21ur-10250, R12C12.6, ctf-4, 21ur-13202, srx-89, H38K22.8, let-504, atp-3, T25E4.3, T06H11.17, sdz-35, C46C2.8, F08G2.13, T03F7.8, slc-25A42, mir-229,
C05G6.t1, smc-4, azin-1, clsp-1, rps-11, F47G6.t1, Y82E9BR.t1, hsr-9, pinn-1, F35F10.1, prp-9, 21ur-3341, C47G2.3, T21B4.18, F22D3.7, ikb-1, clec-57, F14H8.8, cacn-1, hpo-9, Y87G2A.1, cyc-2.1, F52B5.9, mcrs-1, Y43F8C.22,
F32E10.10, K11H12.13, tbcb-1, gly-5, R13G10.5, usp-4, his-68, maa-1, mics-1, C56C10.15, mib-1, glel-1, Y71H2AM.20, mir-253, W08E12.7, ipla-3, abhd-11.2, calm-1, ppk-3, gfm-1, 21ur-1572, lin-5, F44E7.4, 21ur-13014, T23G11.12,
wdr-46, rps-20, 21ur-11604, trm-1, K02C4.8, 21ur-15670, fum-1, T13H2.9, linc-126, mrck-1, 21ur-14718, ash-2, Y43F8B.2, cyc-1, H05C05.2, frm-10, acy-1, ZK484.10, gcc-1, hil-7, drr-2, unc-36, C16A3.15, fbxa-124, misc-1,
xnd-1, H36N01.4, pir-2, asg-2, kgb-1, Y39B6A.13, F59C12.7, mir-66, F02D10.11, hyls-1, R11.t3, F21C3.t1, C38C6.t1, snr-6, Y24D9A.10, mir-2214, F49E2.t1, F27C1.16, F44E2.8, B0334.12, F28D1.13, hel-1, thoc-5, mrpl-49, F54D5.22,
let-858, T20F7.1, D2021.5, C37A2.t1, R10E4.1, W04D2.4, F36A2.7, K02F2.8, pfd-1, K03B8.t1, luc-7L3, Y97E10AR.1, isy-1, F55F3.t1, Y104H12A.t1, F28F8.12, ccch-3, mtm-9, 21ur-1815, F59C12.t2, famh-136, lep-2, ZC412.5, slc-36.1, srrt-1,
F09E5.11, cdc-14, K07C5.11, jmjd-4, trap-2, F36H12.65, 21ur-11151, F59A7.8, mrpl-55, nhx-5, nosr-1, slc-36.4, R04D3.t2, M117.11, F29G9.10, F09B12.5, F40F8.1, 21ur-9628, K08F11.6, K03B8.18, usp-14, C07A12.19, ima-1, T10B10.4, aakg-5,
B0024.11, dip-2, ndua-7, eelo-1, ints-5, got-2.2, F12F6.13, gut-2, Y41C4A.9, hint-3, his-59, 21ur-1581, K08B12.7, atp-1, C18D11.3, C05D2.12, dnj-13, suca-1, sup-5, C06G1.t1, C28G1.2, C08D8.6, coq-3, Y39B6A.74, sqv-3,
C56C10.14, ppm-1.G, dad-1, F40F9.14, spot-1, 21ur-941, F33C8.7, srpr-1.2, mrpl-40, F27D4.4, vps-25, syx-5, Y106G6H.16, 21ur-6715, sre-23, C30E1.9, vnut-1, klp-11, C54C6.9, K07C5.13, ttc-37, lin-9, gcn-1, usp-39, nrd-1,
nas-10, ift-81, hst-6, gpr-158, kup-1, pfd-3, ess-2, F54D11.4, 21ur-13651, C31E10.5, pph-4.1, clh-5, his-64, rpl-37.1, akt-2, ipla-2, ZK563.t1, C32D5.11, srpr-2.2, pqn-41, ZK783.8, rsp-3, linc-8, ZC477.3, atf-4,
21ur-10927, snu-13, pix-1, mboa-7, Y7A9D.62, T03F7.10, 21ur-8844, daf-41, F35D2.16, lgg-2, F38B7.15, klp-16, B0350.t1, ZC412.12, pfd-5, ify-1, C24D10.47, T11F1.10, WBGene00010429, ilkp-1, his-63, atp-5, fzo-1, lst-6, efl-1,
hsp-16.41, F35A5.8, F09E10.14, gst-5, nhr-78, B0207.6, aakb-2, C37C3.9, rpoa-12, lin-35, F54E4.11, imb-2, dli-1, flap-1, pdi-6, rab-11.1, rpt-2, mafr-1, erfa-3, vwa-8, pdi-3, dpy-23, 21ur-409, mir-354, vps-39,
eef-1A.2, farl-11, hach-1, Y41C4A.23, idhb-1, hmg-6, cpz-2, WBGene00195249, T19C4.11, unc-60, F52H2.t1, fars-1, C03H5.5, cogc-2, mff-2, C04G6.12, C34C12.9, frg-1, C52E4.8, ile-2, mdf-2, C34E10.10, C54H2.10, C40H5.t1, hmgs-1,
F38E11.9, LLC1.120, eef-1G, C16D9.13, F14B4.t1, Y54G11A.17, R08D7.4, F13D11.9, F09E10.10, ZK20.9, C27H6.5, W02C12.4, lin-7, cyn-7, C06A1.9, T06E8.2, Y34D9A.8, cct-1, M03C11.3, T08G5.11, F44E5.4, T04D3.t4, mir-8196.1, chch-3, tag-340

Factor: swsn-7 (ARID domain-containing protein;SWI/SNF chromatin remodeling complex subunit swsn-7)
